pyrroline-5-carboxylate reductase activity
Gallus gallus, Gene Ontology annotations

Catalysis of the reaction: L-proline + NADP+ = 1-pyrroline-5-carboxylate + NADPH + H+.

Identifier: GO:0004735
Parent terms: is a oxidoreductase activity, acting on the CH-NH group of donors, NAD or NADP as acceptor
Aspect: molecular function
Evidence codes: IBA biological aspect of ancestor; IEA electronic annotation

Genes annotated directly (2):
- PYCR1 (pyrroline-5-carboxylate reductase 1): enables, IEA; IBA
- PYCR3 (pyrroline-5-carboxylate reductase 3): enables, IEA; IBA
